# Sertoli cell tumor

Organism: Homo sapiens
Source: Rat Genome Database disease ontology annotations
Evidence codes: IAGP association of genotype and phenotype; ISO sequence orthology

A sex cord-gonadal stromal tumor characterized by excessive proliferation of Sertoli cells.

Genes annotated directly (2):
- PRKAR1A (protein kinase cAMP-dependent type I regulatory subunit alpha): IAGP from ClinVar PMID:11115848
- INHA (inhibin subunit alpha): ISO PMID:10602485

Identifier: DOID:3577
Synonyms: tubular androblastoma
Parent terms: is a sex cord-gonadal stromal tumor
